Organism: Rattus norvegicus
Source: Gene Ontology annotations
Aspect: biological process
Evidence codes: IEA electronic annotation; ISO sequence orthology; ISS sequence or structural similarity

Genes annotated directly (6):
- Enpp1 (ectonucleotide pyrophosphatase/phosphodiesterase 1): involved in, ISO
- Lep (leptin): involved in, ISS; IEA; ISO
- Lepr (leptin receptor): involved in, ISS; ISO
- Npr2 (natriuretic peptide receptor 2): involved in, ISO
- Ostn (osteocrin): involved in, IEA; ISO
- Tsku (tsukushi, small leucine rich proteoglycan): involved in, ISS

Genes annotated directly: acts upstream of or within, ISO (5):
- Comp (cartilage oligomeric matrix protein)
- Ifitm5 (interferon induced transmembrane protein 5)
- Smpd3 (sphingomyelin phosphodiesterase 3)
- Ext1 (exostosin glycosyltransferase 1)
- Gusb (glucuronidase, beta)

Further genes annotated to more specific terms (31):
Atf2, Bnc2, Cer1, Col27a1, Col2a1, Col9a1, Cst5, Ctdspl2, Ddr2, Ecm1, Evc, Fbln5, Fgfr2, Fosl2, Ift80, Kdr, Matn1, Mmp13, Msx2, Nppc, Poc1a, Rara, Rarb, Rarg, Sox9,
Stc1, Tgfbr2, Thbs1, Thbs3, Tlr4, Zmpste24

GO term: bone growth
The increase in size or mass of a bone that contributes to the shaping of that bone.
Identifier: GO:0098868
Parent terms: is a organ growth; part of bone development
Child terms with annotated genes: endochondral bone growth (36); intramembranous bone growth (1)
